Cell type: Progenitor cells, Heart
Species: Homo sapiens
Database: singleCellBase
Subtypes: Cardiomyocyte progenitor
Papers: BMP10 Signaling Promotes the Development of Endocardial Cells from Human Pluripotent Stem Cell-Derived Cardiovascular Progenitors
Tissue: Heart

Markers, PMID 33142114 (2):
MYL4, TNNI1
